Disease: Heart failure with preserved ejection fraction [HFpEF]
Species: Homo sapiens
Database: DisGeNET, all sources
UMLS: C4509226
Class: Disease or Syndrome

Score below 0.1, mostly text-mined (89):
- NR3C2 (nuclear receptor subfamily 3 group C member 2)
- ACE (angiotensin I converting enzyme)
- REN (renin)
- NPPB (natriuretic peptide B)
- EDN1 (endothelin 1)
- MME (membrane metalloendopeptidase)
- SLC5A2 (solute carrier family 5 member 2)
- ST2 (suppression of tumorigenicity 2)
- ADM (adrenomedullin)
- AGT (angiotensinogen)
- LGALS3 (galectin 3)
- PVR (PVR cell adhesion molecule)
- TTN (titin)
- TTR (transthyretin)
- ADK (adenosine kinase)
- ADORA1 (adenosine A1 receptor)
- ALB (albumin)
- ALDH2 (aldehyde dehydrogenase 2 family member)
- ANG (angiogenin)
- APRT (adenine phosphoribosyltransferase)
- ATP5F1A (ATP synthase F1 subunit alpha)
- BNIP3 (BCL2 interacting protein 3)
- CAV1 (caveolin 1)
- COX4I1 (cytochrome c oxidase subunit 4I1)
- CRP (C-reactive protein)
- CS (citrate synthase)
- DNAH8 (dynein axonemal heavy chain 8)
- DPP4 (dipeptidyl peptidase 4)
- DWS (dandy-walker syndrome)
- EDNRB (endothelin receptor type B)
- ERN1 (endoplasmic reticulum to nucleus signaling 1)
- F2R (coagulation factor II thrombin receptor)
- F2RL1 (F2R like trypsin receptor 1)
- FABP4 (fatty acid binding protein 4)
- FOXO3 (forkhead box O3)
- GCG (glucagon)
- GIP (gastric inhibitory polypeptide)
- GLP1R (glucagon like peptide 1 receptor)
- GLS (glutaminase)
- HIF1A (hypoxia inducible factor 1 subunit alpha)
- IGF1 (insulin like growth factor 1)
- IGFBP1 (insulin like growth factor binding protein 1)
- IL1A (interleukin 1 alpha)
- IL1B (interleukin 1 beta)
- ITGB2 (integrin subunit beta 2)
- LDLR (low density lipoprotein receptor)
- LEP (leptin)
- MFAP1 (microfibril associated protein 1)
- MMP2 (matrix metallopeptidase 2)
- TNFRSF11B (TNF receptor superfamily member 11b)
- ORM1 (orosomucoid 1)
- SERPINE1 (serpin family E member 1)
- PENK (proenkephalin)
- PPARG (peroxisome proliferator activated receptor gamma)
- PRKG1 (protein kinase cGMP-dependent 1)
- MAPK1 (mitogen-activated protein kinase 1)
- RLN2 (relaxin 2)
- SI (sucrase-isomaltase)
- SPP1 (secreted phosphoprotein 1)
- TGFBR3 (transforming growth factor beta receptor 3)
- TH (tyrosine hydroxylase)
- TNF (tumor necrosis factor)
- TNNI3 (troponin I3, cardiac type)
- BEST1 (bestrophin 1)
- XBP1 (X-box binding protein 1)
- APOL1 (apolipoprotein L1)
- PDE5A (phosphodiesterase 5A)
- NR1I2 (nuclear receptor subfamily 1 group I member 2)
- MGAM (maltase-glucoamylase)
- ARTN (artemin)
- GDF15 (growth differentiation factor 15)
- MFN2 (mitofusin 2)
- PPARGC1A (PPARG coactivator 1 alpha)
- JTB (jumping translocation breakpoint)
- CBX1 (chromobox 1)
- SIRT3 (sirtuin 3)
- BIRC6 (baculoviral IAP repeat containing 6)
- SLC52A2 (solute carrier family 52 member 2)
- EHMT1 (euchromatic histone lysine methyltransferase 1)
- COL18A1 (collagen type XVIII alpha 1 chain)
- COX4I2 (cytochrome c oxidase subunit 4I2)
- PWAR1 (Prader Willi/Angelman region RNA 1)
- MIR212 (microRNA 212)
- MIR26B (microRNA 26b)
- MIR499A (microRNA 499a)
- ZGLP1 (zinc finger GATA like protein 1)
- MIR208B (microRNA 208b)
- MIR3908 (microRNA 3908)
- MIR5571 (microRNA 5571)
